GO term: fungal-type vacuole
Species: Schizosaccharomyces pombe
Database: Gene Ontology annotations
Description: A vacuole that has both lytic and storage functions. The fungal vacuole is a large, membrane-bounded organelle that functions as a reservoir for the storage of small molecules (including polyphosphate, amino acids, several divalent cations (e.g. calcium), other ions, and other small molecules) as well as being the primary compartment for degradation. It is an acidic compartment, containing an ensemble of acid hydrolases. At least in S. cerevisiae, there are indications that the morphology of the vacuole is variable and correlated with the cell cycle, with logarithmically growing cells having a multilobed, reticulated vacuole, while stationary phase cells contain a single large structure.
Identifier: GO:0000324
Synonyms: vacuole, cell cycle-correlated morphology
Parent terms: is a storage vacuole; is a lytic vacuole
Child terms with annotated genes: fungal-type vacuole lumen (12); fungal-type vacuole membrane (114)
Aspect: cellular component
Evidence codes: HDA high-throughput direct assay; IBA biological aspect of ancestor; IDA direct assay; IEA electronic annotation; ISO sequence orthology

Genes annotated directly (67):
- isp6 (vacuolar serine protease Isp6): is active in, IDA PMID:21153812 | located in, IEA
- tco1 (RTA1-like protein): is active in, IDA (existence overlaps meiotic cell cycle phase) PMID:21832151; IBA
- rnf13 (RING finger protein): is active in, HDA PMID:16823372
- SPOM_SPAC750.06C (uncharacterized protein): is active in, HDA PMID:16823372
- pmp31 (plasma membrane proteolipid Pmp31): is active in, HDA PMID:16823372
- hmt1 (vacuolar phytochelatin and glutathione S-conjugate ABC family transmembrane transporter Hmt1): is active in, IDA PMID:16849797
- fnx1 (vacuolar amino acid transmembrane transporter Fnx1): is active in, HDA PMID:16823372
- abc2 (ATP-binding cassette glutathione S-conjugate transporter Abc2): is active in, IDA PMID:16849797
- ght6 (plasma membrane glucose/fructose:proton symporter Ght6): is active in, IDA (existence overlaps meiotic cell cycle phase) PMID:21832151
- abc3 (multi drug resistance-associated protein abc3): is active in, IDA PMID:16849797
- pbi2 (proteinase B inhibitor Pbi2): is active in, ISO
- SPOM_SPCC584.13 (gamma-aminobutyric acid/polyamine transporter): is active in, HDA PMID:16823372
- pib2 (zf-FYVE type zinc finger protein and glutamine sensor Pib2): is active in, HDA PMID:16823372
- wtf4 (wtf meiotic drive antidote Wtf4;wtf meiotic drive poison Wtf4): is active in, HDA PMID:16823372; IDA (part of ascospore) PMID:33108274
- cki2 (serine/threonine protein kinase (CK1 family) Cki2): located in, IEA
- SPOM_SPBC1652.02 (APC amino acid transporter): is active in, IDA (existence overlaps meiotic cell cycle phase) PMID:21832151
- cki1 (serine/threonine protein kinase (CK1 family) Cki1): is active in, IDA (existence overlaps meiotic cell cycle phase) PMID:21832151 | located in, IEA
- SPOM_SPAC1399.01C (transporter): is active in, HDA PMID:16823372; IBA
- meu29 (protein meu29): is active in, HDA PMID:16823372
- bor1 (HC03 family inorganic anion exchanger): is active in, HDA PMID:16823372; IBA
- cps1 (carboxypeptidase): is active in, HDA PMID:16823372
- pho84 (inorganic phosphate transporter): is active in, IDA (existence overlaps cellular response to nitrogen starvation) PMID:34147496 | located in, IEA
- SPOM_SPAC323.07C (MatE family transporter): is active in, HDA PMID:16823372
- psp3 (serine protease Psp3): is active in, IDA PMID:21153812 | located in, IEA
- cpy1 (vacuolar carboxypeptidase Y): is active in, HDA PMID:16823372; IBA
- SPOM_SPBC1348.01 (uncharacterized protein): is active in, HDA PMID:16823372
- wtf21 (wtf meiotic drive antidote-like Wtf21): is active in, HDA PMID:16823372
- fnx2 (vacuolar amino acid transmembrane transporter Fnx2): is active in, HDA PMID:16823372
- pzh1 (serine/threonine protein phosphatase Pzh1): is active in, IDA (existence overlaps meiotic cell cycle phase) PMID:21832151
- SPOM_SPBC1348.07 (uncharacterized protein): is active in, HDA PMID:16823372
- sec61 (translocon alpha subunit Sec61): is active in, IDA (existence overlaps cellular response to nitrogen starvation) PMID:25803873
- SPOM_SPBC8E4.03 (agmatinase 2): is active in, HDA PMID:16823372
- mfs3 (spermidine family transporter): is active in, IDA (existence overlaps meiotic cell cycle phase) PMID:21832151
- SPOM_SPCC70.10 (uncharacterized protein): is active in, HDA PMID:16823372
- cta3 (P-type calcium transport ATPase Cta3): is active in, IDA (existence overlaps meiotic cell cycle phase) PMID:21832151
- fur4 (plasma membrane uracil transmembrane transporter): is active in, IDA PMID:26536126
- pho842 (inorganic phosphate transporter): is active in, IDA (existence overlaps cellular response to nitrogen starvation) PMID:34147496 | located in, IEA
- amt3 (plasma membrane ammonium transmembrane transporter Amt3): is active in, HDA PMID:16823372
- pmd1 (leptomycin transmembrane transporter Pmd1): is active in, IDA (existence overlaps meiotic cell cycle phase) PMID:21832151
- SPOM_SPAC630.04C (uncharacterized protein): is active in, HDA PMID:16823372
- mga2 (IPT/TIG ankyrin repeat-containing transcription regulator): is active in, HDA PMID:16823372
- pka1 (cAMP-dependent protein kinase catalytic subunit Pka1): is active in, IDA (existence overlaps cellular response to glucose starvation) PMID:21869531
- pfa5 (palmitoyltransferase Pfa5): is active in, IDA PMID:36650056
- pho8 (alkaline phosphatase): is active in, HDA PMID:16823372; IDA PMID:21153812 | located in, IEA
- cmt2 (catechol O-methyltransferase 2): is active in, HDA PMID:16823372
- ggt2 (gamma-glutamyltranspeptidase Ggt2): is active in, HDA PMID:16823372; IBA
- atg1803 (WD repeat-containing protein Atg1803): is active in, ISO
- vma11 (V-type ATPase V0 proteolipid subunit vma11): located in, IEA
- aat1 (amino acid permease): is active in, IDA PMID:22194353
- abc4 (vacuolar phytochelatin and glutathione S-conjugate ABC family transmembrane transporter Abc4): is active in, IDA PMID:16849797; IBA
- shu1 (protein Shu1): is active in, IDA PMID:28193844
- wtf16 (wtf antidote-like meiotic drive suppressor Wtf16): is active in, HDA PMID:16823372
- ctr5 (Cu transporter complex subunit Ctr5): is active in, IDA (existence overlaps meiotic cell cycle phase) PMID:21832151
- cts2 (chitinase): is active in, HDA PMID:16823372
- kex1 (serine carboxypeptidase): is active in, HDA PMID:16823372
- css1 (inositol phosphosphingolipid phospholipase C Css1): is active in, IDA (existence overlaps meiotic cell cycle phase) PMID:21832151
- cnx1 (calnexin Cnx1): is active in, IDA (existence overlaps cellular response to nitrogen starvation) PMID:25803873
- pfa3 (palmitoyltransferase Pfa3): is active in, IDA PMID:36650056
- csc2 (FAR complex subunit Csc2): is active in, HDA PMID:16823372
- SPOM_SPBC15C4.06C (ubiquitin-protein ligase E3): is active in, HDA PMID:16823372
- ptr2 (PTR family peptide transporter): is active in, HDA PMID:16823372; IBA
- vsl1 (SNARE protein Vam7): is active in, HDA PMID:16823372
- SPOM_SPBC16A3.12C (triglyceride lipase-cholesterol esterase): is active in, HDA PMID:16823372
- pho841 (inorganic phosphate transporter Pho841): located in, IEA
- atg8 (autophagy-associated protein Atg8): is active in, IDA (existence overlaps cellular response to nitrogen starvation) PMID:19778961
- lvs1 (beige protein 1): is active in, ISO
- bsu1 (vitatmin B6 import carrier Bsu1): is active in, IDA (existence overlaps meiotic cell cycle phase) PMID:21832151

Genes annotated directly: is active in, IBA (9):
- abc1 (ABC transmembrane transporter Abc1/Ybt1)
- ape4 (aspartyl metalloaminopeptidase Ape4)
- ear1 (SPRY domain membrane protein, specificity factor required for ubiquitination Ear1)
- ggt1 (gamma-glutamyltranspeptidase Ggt1)
- grx3 (CIA machinery monothiol glutaredoxin Grx3)
- meu17 (glucan-alpha-1,4-glucosidase)
- SPOM_SPBC713.07C (polyphosphatase)
- tre1 (Transferrin receptor-like protease Tre1)
- vps33 (tethering complex ATP-binding subunit VPS33)

Further genes annotated to more specific terms (106):
SPOM_SPCC126.08C, SPOM_SPCC1840.07C, vtc4, sut1, atg9, lam1, SPOM_SPBC25B2.03, lsb6, ctr6, vps38, avt5, ape2, vps60, atg15, atg1802, bet1, ptc4, pmc1, sft2, fig4, SPOM_SPBC409.18, mip1, big1, aut12, hse1,
pga3, vsb1, pep12, vma16, vba2, lcf2, mug86, psd3, lam4, atg11, itr1, SPOM_SPBC409.08, fab1, emp70, SPOM_SPBC405.03C, ams1, fsc1, btn1, str2, vac8, vma4, SPOM_SPCC320.05, gtr2, vcx1, ypt7,
vma1, vac14, npc2, SPOM_SPAC14C4.07, atg14, vam6, iml1, lam2, vps16, vtc2, atg22, alg6, sst4, zip2, atg1, SPOM_SPAC2G11.09, gtr1, SPOM_SPAC15A10.06, vph1, vps55, avt3, fnp1, nbr1, vma9, vac7,
vps68, vma7, atg1801, SPOM_SPAC14C4.04, wat1, SPOM_SPCC550.08, SPOM_SPCC4B3.13, stm1, vma3, reg1, vma13, akr1, ght5, bhd1, ade3, mnr2, bxi1, hfl1, pcl1, dpp1, vps11, SPOM_SPAC23C11.06C, lap2, erm2, lam3,
vma8, vma6, ypt71, sea3, zhf1, nrf1
